Gene set: PMC4580625-pone.0138726.s006.xlsx-Immune Molecular modules-ELF4 Mod ELF4
Species: Homo sapiens
Database: Enrichr library Rummagene transcription factors
Study: PMC4580625
Set type: gene sets mined from supplementary tables of open-access papers
Resource: https://rummagene.com/

Genes (100):
- ITPK1 (inositol-tetrakisphosphate 1-kinase)
- LASP1 (LIM and SH3 protein 1)
- SH3KBP1 (SH3 domain containing kinase binding protein 1)
- ARHGAP27 (Rho GTPase activating protein 27)
- SCLT1 (sodium channel and clathrin linker 1)
- TOR1A (torsin family 1 member A)
- MLKL (mixed lineage kinase domain like pseudokinase)
- SBF2 (SET binding factor 2)
- FMNL1 (formin like 1)
- MTMR6 (myotubularin related protein 6)
- GNAI2 (G protein subunit alpha i2)
- ACTN4 (actinin alpha 4)
- TNFRSF1B (TNF receptor superfamily member 1B)
- AP5B1 (adaptor related protein complex 5 subunit beta 1)
- UBE2D3 (ubiquitin conjugating enzyme E2 D3)
- TNRC18 (trinucleotide repeat containing 18)
- ABR (ABR activator of RhoGEF and GTPase)
- SCYL2 (SCY1 like pseudokinase 2)
- ZNF267 (zinc finger protein 267)
- RIT1 (Ras like without CAAX 1)
- ZNF710 (zinc finger protein 710)
- MAP3K5 (mitogen-activated protein kinase kinase kinase 5)
- CYRIB (CYFIP related Rac1 interactor B)
- TLN1 (talin 1)
- PELI2 (pellino E3 ubiquitin protein ligase family member 2)
- GNB1 (G protein subunit beta 1)
- PICALM (phosphatidylinositol binding clathrin assembly protein)
- THEMIS2 (thymocyte selection associated family member 2)
- TMEM127 (transmembrane protein 127)
- RAB5C (RAB5C, member RAS oncogene family)
- NT5C2 (5'-nucleotidase, cytosolic II)
- CALCOCO2 (calcium binding and coiled-coil domain 2)
- FGL2 (fibrinogen like 2)
- DOCK8 (dedicator of cytokinesis 8)
- RASSF5 (Ras association domain family member 5)
- TFE3 (transcription factor binding to IGHM enhancer 3)
- CPEB2 (cytoplasmic polyadenylation element binding protein 2)
- LCP1 (lymphocyte cytosolic protein 1)
- SEC24D (SEC24 homolog D, COPII component)
- STAU1 (staufen double-stranded RNA binding protein 1)
- SH3BP2 (SH3 domain binding protein 2)
- STX11 (syntaxin 11)
- CMIP (c-Maf inducing protein)
- SYNJ1 (synaptojanin 1)
- ZDHHC5 (zDHHC palmitoyltransferase 5)
- TLE4 (TLE family member 4, transcriptional corepressor)
- RCBTB2 (RCC1 and BTB domain containing protein 2)
- SASH3 (SAM and SH3 domain containing 3)
- DENND5A (DENN domain containing 5A)
- MIDN (midnolin)
- TNFAIP2 (TNF alpha induced protein 2)
- TGFB1 (transforming growth factor beta 1)
- RHOT1 (ras homolog family member T1)
- FOXO3 (forkhead box O3)
- NCF2 (neutrophil cytosolic factor 2)
- FNDC3B (fibronectin type III domain containing 3B)
- PLEK (pleckstrin)
- LYN (LYN proto-oncogene, Src family tyrosine kinase)
- VDR (vitamin D receptor)
- TOP1 (DNA topoisomerase I)
- ITPRID2 (ITPR interacting domain containing 2)
- CACUL1 (CDK2 associated cullin domain 1)
- TOX4 (TOX high mobility group box family member 4)
- TCIRG1 (T cell immune regulator 1, ATPase H+ transporting V0 subunit a3)
- RAB35 (RAB35, member RAS oncogene family)
- GAB4 (GRB2 associated binding protein family member 4)
- EHBP1L1 (EH domain binding protein 1 like 1)
- ZFAND3 (zinc finger AN1-type containing 3)
- RNF40 (ring finger protein 40)
- NFIL3 (nuclear factor, interleukin 3 regulated)
- FAM120A (family with sequence similarity 120 member A)
- GRB2 (growth factor receptor bound protein 2)
- MAP3K11 (mitogen-activated protein kinase kinase kinase 11)
- OS9 (OS9 endoplasmic reticulum lectin)
- GAB2 (GRB2 associated binding protein 2)
- MEFV (MEFV innate immunity regulator, pyrin)
- ELF4 (E74 like ETS transcription factor 4)
- KIF13A (kinesin family member 13A)
- RNF19B (ring finger protein 19B)
- LRRFIP1 (LRR binding FLII interacting protein 1)
- YTHDF3 (YTH N6-methyladenosine RNA binding protein F3)
- ITPRIP (inositol 1,4,5-trisphosphate receptor interacting protein)
- TBK1 (TANK binding kinase 1)
- TLR4 (toll like receptor 4)
- RAB8B (RAB8B, member RAS oncogene family)
- ZBTB7B (zinc finger and BTB domain containing 7B)
- QKI (QKI, KH domain containing RNA binding)
- ARHGAP26 (Rho GTPase activating protein 26)
- MSN (moesin)
- ETV6 (ETS variant transcription factor 6)
- TOR1AIP1 (torsin 1A interacting protein 1)
- CLEC7A (C-type lectin domain containing 7A)
- TPM3 (tropomyosin 3)
- CUEDC1 (CUE domain containing 1)
- TRIP12 (thyroid hormone receptor interactor 12)
- SUSD6 (sushi domain containing 6)
- PAK1 (p21 (RAC1) activated kinase 1)
- SLC22A15 (solute carrier family 22 member 15)
- MYD88 (MYD88 innate immune signal transduction adaptor)
- RAB8A (RAB8A, member RAS oncogene family)
